Set: MP:0003645 increased pancreatic beta cell number
Species: Mus musculus
Database: Enrichr library MGI Mammalian Phenotype 2017
Set type: genes associated with a phenotype

Genes (16):
Ins1 Men1 Akt2 Arx Pgr Osmr Lepr Cadm1 Fstl3 Pik3ca Brd2 Lep Sidt2 Agpat2 INS Atxn2
